# fibrous dysplasia

Organism: Homo sapiens
Source: Rat Genome Database disease ontology annotations
Evidence codes: IAGP association of genotype and phenotype

A bone remodeling disease that results in the destruction of normal bone and replacing it with fibrous bone tissue.

Genes annotated directly (1):
- NONO (non-POU domain containing octamer binding): IAGP from ClinVar PMID:25741868

Identifier: DOID:0080031
Parent terms: is a bone remodeling disease
